Organism: Homo sapiens
Source: Enrichr library Rare Diseases AutoRIF ARCHS4 Predictions
Set type: genes associated with a disease
Resource: https://amp.pharm.mssm.edu/geneshot/

Genes (200):
TNFAIP2 WAS CD274 TICAM1 HELZ2 CORO7 ADA2 TYROBP PFKFB3 WIPF1 IL1RN TRAF1 SLAMF7 NCKAP1L MYO1G BCL3 SIRPA NLRC5 CCR5 ARHGAP30 ITGAX LILRB2 IFNGR2 GAK RAPGEF1
RELB CYTH4 ARAP1 ARHGAP27 HLA-C SOCS1 SECTM1 THEMIS2 FFAR3 TAP1 LCP1 STX11 STAT6 FMNL1 GRK2 RNF19B ZC3H12A PLEKHO2 EMILIN2 LITAF GMIP NFKB1 TOM1 LILRB4 ARHGAP45
VAV1 CTSS FGR RIN3 LYN OSCAR AOAH IFI30 SLC15A3 NFKBIE LAPTM5 TYMP NCF1 NCF2 MOB3C PML PPP1R18 PLCB2 PIK3AP1 EFHD2 LSP1 LILRB1 SOCS3 PARP12 NIPAL4
PLEKHO1 AP5B1 VASP FERMT3 MAPKAPK2 STK40 PLAUR RPS6KA1 OAS2 PSAP ELF4 PIM3 PIK3R5 CD4 TNF CORO1A ACOD1 LGALS9 CD53 SOD2 MMP19 ARRB2 ZNFX1 SLC43A2 FCGRT
GNAI2 IL4R PTPN6 DHX58 ISG20 KLF13 IFIH1 MAN2B1 SMAP2 PARP10 SUN2 LCP2 SLC2A6 GRN HLA-A SPI1 HCK HLA-E GPR132 C5AR1 CCR1 NCF1C ADORA2A SRC ELL
IRF9 LILRA6 TMEM127 SLAMF1 TYK2 OGFR TLR8 IL15RA ARID5A ARHGEF2 NCF1B IRF7 ADAM8 NINJ1 SQOR SIGLEC1 PRKCD RASSF5 CCRL2 TNFRSF1B TNIP1 NFKB2 CYTH1 PLEKHM2 MSC
CEBPB HLA-B CMPK2 SBNO2 IL10RA C1QC SIGLEC9 HCLS1 TLR2 SPHK1 TNFAIP8 GBP2 MGAT1 IFI35 GPR84 ARHGAP4 STXBP2 ARHGEF1 ICAM1 IRF5 CSK CTSZ CD40 PTPN1 MYO9B
GPSM3 TCIRG1 APOBR MX2 TRIM25 RHOG PILRA AMPD3 UNC93B1 TNFRSF14 IL27 STAT5A EHD1 GRAMD1A IRF1 RAB7B CYBA LILRB3 RUNX3 TGFB1 OASL IFIT3 SH3BP1 CD68 ADGRE2

Gene set: Pars planitis
